GOBP_CHEMOKINE_C_X_C_MOTIF_LIGAND_1_PRODUCTION
Homo sapiens, MSigDB 2026.2.Hs, GO biological process

chemokine (C-X-C motif) ligand 1 production

Exact source: GO:0072566

Members (5):
- IL17A (interleukin 17A)
- IL17F (interleukin 17F)
- IL17RA (interleukin 17 receptor A)
- TIRAP (TIR domain containing adaptor protein)
- TRPV4 (transient receptor potential cation channel subfamily V member 4)
